# TG100-801

Organism: Homo sapiens
Source: Harmonizome dataset DGIdb Drug Targets 2026
Set type: drug
Association: protein-drug associations by data aggregation and curation
Measurement: association by data aggregation

Genes (16):
- EPHB4 (EPH receptor B4)
- SRMS (src-related kinase lacking C-terminal regulatory tyrosine and N-terminal myristylation sites)
- FGR (FGR proto-oncogene, Src family tyrosine kinase)
- HCK (HCK proto-oncogene, Src family tyrosine kinase)
- FRK (fyn related Src family tyrosine kinase)
- FYN (FYN proto-oncogene, Src family tyrosine kinase)
- BLK (BLK proto-oncogene, Src family tyrosine kinase)
- LYN (LYN proto-oncogene, Src family tyrosine kinase)
- SRC (SRC proto-oncogene, non-receptor tyrosine kinase)
- LCK (LCK proto-oncogene, Src family tyrosine kinase)
- FGFR2 (fibroblast growth factor receptor 2)
- FLT1 (fms related receptor tyrosine kinase 1)
- PDGFRB (platelet derived growth factor receptor beta)
- FGFR1 (fibroblast growth factor receptor 1)
- KDR (kinase insert domain receptor)
- YES1 (YES proto-oncogene 1, Src family tyrosine kinase)

Link: https://dgidb.org/results?searchType=drug&searchTerms=TG100-801
